Organism: Homo sapiens
Source: Harmonizome dataset LOCATE Curated Protein Localization Annotations
Set type: cellular component
Association: protein-cellular component associations from low-throughput or high-throughput protein localization assays
Measurement: association by data aggregation

Genes (269):
CMA1 ATP6V1B2 SERPINB5 CANX WIPF1 AP1G1 PDIA3 AVPR1B STXBP5 MAPK8IP3 PDCD6IP ADGRL4 HSPD1 RAB11FIP3 GZMK TAOK2 YWHAB PRKN DOC2A ATM CNTN1 RIN3 SLC3A2 DEFA6 CLCN3
ELANE PRSS16 EHD3 NUMB SCAMP2 RAB3C NEU1 UQCC1 CPE CPA3 FRAS1 SYPL1 NPTX1 M6PR RNF5 CADPS2 DYNC1H1 PPBP AP3D1 PGK1 DEFA5 TPSB2 PDIA6 PPIB GAL
DRD3 VNN2 TRHR GZMM PTCH2 BICD1 GP2 EPN2 GPNMB RIMS1 CHMP4A SLC6A5 AP1M1 NTF3 CASKIN1 SCRG1 SEC22B CTSB BDNF VAMP7 RAB3A MCOLN3 YWHAZ CAPG RAB29
SYNGAP1 ZFYVE1 ANXA2 ATP6AP1 SYT4 IAPP GANAB AQP5 ADCY3 SLC30A5 SV2C SNAP29 MYH11 SEC23A ZDHHC8 OPRK1 SLC22A1 SYT5 CAMP GOT1L1 GRM8 CLTC CCR3 AZU1 FASN
YKT6 SYNGR1 STXBP2 KCNC3 GRM1 SYTL5 RAB6A SYN3 AP1S1 ADAMTS1 PGAP3 CLINT1 AP1S2 SEPTIN5 SYT1 AP3B1 GCK ATP6V1G2 VPS37C AP3S2 GPRC5A ITSN1 CADPS SLC32A1 GGA3
SLC6A16 CNP CGB3 SORBS2 VWF PLPP2 AP2A1 GNLY GNAL RAB11FIP1 SYN2 PTPRN ZNRF1 CST7 RNASE4 EHD1 STOM PAM DGKH RAB26 SEL1L DNM1 SLC1A5 AP3B2 ADCYAP1
APPBP2 IFNB1 MALL FGFR2 PICALM VTI1B SLC30A7 KIF1B DTNBP1 SLC30A8 NPC1 RIN2 WHRN SV2B PDIA4 CHKA PRDX1 ARSB LAMP2 RPH3AL CACNA1F DGKD AQP2 AP1M2 FGFR3
CLC EDAR SCG3 RAB27A CD207 SYNJ1 PMEL TYRP1 SLC18A2 RHOBTB1 LCN2 ICA1 GLOD4 RAB3GAP2 GGA1 SERPINF1 AQP6 N4BP3 CERKL AP1G2 SNAP23 DMXL2 SERHL TP53INP2 SEC31A
P2RX4 PCSK2 PCSK5 SYT11 RAB35 CSNK1A1 PTPN9 ATP1A1 HSPA9 BLOC1S6 TRAF7 RASIP1 ERP29 RAB37 AP1S3 WDR7 RAB11FIP4 CTSD SCG5 GRIK5 RAB3D RPH3A MYO6 ANK2 DCT
TPSG1 REG1A CCT4 DSC1 RAB3B TPSD1 SYNGR3 SCGB1A1 ANXA6 MMP14 REEP6 DNAJC5 DEFA4 EPS15 ANXA7 DPP7 GHRL CALU SCAMP1 VPS41 SYT7 TRPV1 VAMP1 MAP6 SEPTIN6
SYT2 VPS54 NCS1 SLC30A2 ITGAM PRTN3 SCAMP5 GKN1 TLR1 SYTL2 TRPV5 ATP1B3 BIRC6 SLC39A3 SVOP RAB8B HIP1R SLC17A6 DPYSL3

Set: vesicle
Any small, fluid-filled, spherical organelle enclosed by membrane or protein. (Gene Ontology, GO_0031982)
Link: http://locate.imb.uq.edu.au/searchpages/HumanGO:0031982.shtml
